Transcription factor: TFAP2B (transcription factor AP-2 beta)
Species: Homo sapiens
Database: ChEA3 tissue library, hematopoietic
Content: genes co-expressed with the factor in samples of this tissue

Co-expressed genes (300):
TRIM67, CNTFR, INA, PHF21B, NEFL, MAB21L1, STMN2, CHGA, PHYHIPL, NEFM, CDK5R2, PCDHA8, NSG2, MARCHF11, SLC18A3, TH, CELF3, SNAP91, L1CAM, SHC3, MAP2, TAGLN3, CH17-140K24.5, HRH3, MAB21L2,
GRIA2, NMNAT2, HMX1, HAND2, VGF, FAM163B, PRPH, NRCAM, MYCN, CPLX2, VIP, GNAO1, PHOX2A, RGS5, PHOX2B, SRRM3, TLX2, TPBGL, INSM2, IGSF9B, SCRT2, ST8SIA2, FABP6, ELAVL4, PCDHB6,
GAP43, FAM167A, TBX3, NACAD, AC009336.19, SLITRK6, LGR5, ADAMTS19, DDC, KIF5C, PLPPR5, HOXD9, TUB, DQX1, CHST8, HOXD4, SYN2, RIMS4, XKR7, DPYSL4, SCGN, RTL5, ADAMTS9, SNAP25, PDZD4,
SCRT1, PRSS12, SCG2, SYNPO2, UNC5B, MEX3A, CACNG7, HOXC5, FAIM2, ATP1A3, SFRP1, RIMBP2, PCDHB4, ANK2, CEND1, HOXC8, CHRM2, TBX2, CLVS2, PCDHA12, RBFOX2, GRIN1, CNTN2, KCNC1, PLPPR4,
PCDHA11, FEV, UCHL1, RP11-656G20.1, HOXC4, GAL3ST3, DOK4, SLC6A15, NKAIN1, JPH4, KIF21A, ODAM, AC009014.3, INSRR, CHRNB2, GPR50, KIF26B, KLHL13, TUBB2B, CRMP1, TMEM198, ADAM23, LRRC4B, TCEAL7, DCX,
PDIA2, C14orf132, ACTL6B, RP11-415I12.2, PFN2, TMEM151B, MTUS1, EML5, PCDHA2, MLLT11, OLFM2, B4GALNT1, HOXD8, VAX2, RAI2, CRABP2, DPT, ASCL1, SYT4, SCG5, FAM222A, IGFBPL1, OR5AO1P, CBLN1, PCDHAC2,
GPRIN1, TWIST1, UNC5C, HR, COL22A1, CCND1, CACNG4, KCNJ8, MACROH2A2, RET, PTN, LRRTM1, GATA3, CNTN1, MARK1, UNC5A, KIAA0408, TBX20, ATP2B3, RASL11B, HOXD3, ELAVL3, NES, SEZ6L2, MAP1B,
HCN2, TRIO, ISL1, KCNQ2, PCDHGC3, GULP1, DCHS1, PCDHGC4, PRSS3, CSRNP3, POPDC3, PTPRN, TRIL, CAMSAP2, ABCD2, SCARF2, XPR1, RP3-403A15.5, ZNF536, NCAM1, DGKI, PCDHB10, CDH24, ESRRG, DKK1,
CPE, BCHE, RP11-703I16.2, WI2-2221J1.1, RP11-359E7.3, B4GALNT4, ARHGEF25, KIF26A, KIF3C, NCS1, TCAF1, CAMKV, KRTAP5-2, GREM1, SMAD9, DAB2IP, TUBB3, TEAD1, RNF112, GDAP1L1, MSANTD3-TMEFF1, ALCAM, RTN1, CEP44, NYAP1,
FAM163A, MTCL3, STOX2, NPY2R, CHRNA3, ADGRL1, TAFA5, GNG4, CCDC89, IL13RA2, ABCA3, VANGL2, FERMT2, AC023274.6, RBP1, RAB3A, CCDC3, MXRA7, GALNT13, FDCSP, PCDHA1, EDNRA, DBN1, SCG3, ENPP2,
HSPA12A, IGFBP5, PCDHA14, RP11-834C11.12, PTMS, KCTD16, DPYSL5, TMEM108, GAL, MYO1B, HPCAL4, RGS4, TBX22, DDR2, SEZ6L, SYT1, TTBK1, TRAM1L1, OGDHL, MAP6, ADAM22, GFRA2, HMGCLL1, EEF1A2, C1QL4,
CTXN2, ANTXR1, HEY1, SYN1, CXXC4, TMEM178B, CADM1, NETO2, NSG1, EMILIN1, ARVCF, PCDH1, SEMA6D, TM4SF4, PGAP1, AL589743.1, PRIMA1, ZNF423, KB-1269D1.8, RP11-178C3.8, PLEKHA6, YWHAQ, ENO1P2, ELOVL4, SHD
